# positive regulation of stress-activated MAPK cascade (GO:0032874)

Organism: Mus musculus
Source: miEAA, GO Annotations indirect mature

microRNAs (55):
mmu-miR-541-5p mmu-miR-23a-3p mmu-miR-466k mmu-miR-324-3p mmu-miR-425-5p mmu-miR-7b-5p mmu-miR-495-3p mmu-miR-466p-3p mmu-miR-712-5p mmu-miR-466l-5p mmu-miR-141-3p mmu-miR-466f-3p mmu-miR-466c-3p mmu-miR-23b-3p mmu-miR-3108-5p mmu-miR-24-3p mmu-miR-466m-3p mmu-miR-206-3p mmu-miR-31-5p mmu-miR-466i-5p mmu-miR-203-3p mmu-miR-3097-5p mmu-miR-150-5p mmu-miR-145a-5p mmu-miR-1897-3p
mmu-miR-466d-5p mmu-miR-194-5p mmu-miR-335-3p mmu-miR-5128 mmu-miR-1b-5p mmu-miR-1192 mmu-miR-205-5p mmu-miR-182-5p mmu-miR-122-5p mmu-miR-2136 mmu-miR-301b-3p mmu-miR-26a-5p mmu-miR-136-5p mmu-miR-325-3p mmu-miR-199a-5p mmu-miR-21a-5p mmu-miR-466o-3p mmu-miR-34b-5p mmu-miR-27a-3p mmu-miR-200a-3p mmu-miR-362-5p mmu-miR-374b-5p mmu-miR-181a-5p mmu-miR-183-5p mmu-let-7e-5p
mmu-miR-17-5p mmu-miR-503-5p mmu-miR-297a-5p mmu-miR-455-3p mmu-miR-466b-3p
